Compound: DROXIDOPA
Species: Homo sapiens
Database: DGIdb

Targets (10):
- ADRA1A (adrenoceptor alpha 1A): agonist; ChEMBL
- ADRA1B (adrenoceptor alpha 1B): agonist; ChEMBL
- ADRA1D (adrenoceptor alpha 1D): agonist; ChEMBL
- ADRA2A (adrenoceptor alpha 2A): agonist; ChEMBL
- ADRA2B (adrenoceptor alpha 2B): agonist; ChEMBL
- ADRA2C (adrenoceptor alpha 2C): agonist; ChEMBL
- ADRB1 (adrenoceptor beta 1): agonist; ChEMBL
- ADRB2 (adrenoceptor beta 2): agonist; ChEMBL
- ADRB3 (adrenoceptor beta 3): agonist; ChEMBL
- CHRM1 (cholinergic receptor muscarinic 1): inhibitor; GuideToPharmacology
